GO term: regulation of establishment of protein localization to telomere
Species: Bos taurus
Database: Gene Ontology annotations
Description: Any process that modulates the frequency, rate or extent of the directed movement of a protein to a specific location in the telomeric region of a chromosome.
Identifier: GO:0070203
Synonyms: regulation of establishment of protein localisation to telomere
Parent terms: is a regulation of establishment of protein localization to chromosome
Regulates: regulates establishment of protein localization to telomere
Child terms with annotated genes: positive regulation of establishment of protein localization to telomere (1)
Aspect: biological process
Evidence codes: IEA electronic annotation

Genes annotated directly (1):
- ACD (ACD shelterin complex subunit and telomerase recruitment factor): involved in, IEA

Further genes annotated to more specific terms (1):
- WRAP53 (WD repeat containing antisense to TP53)
